Organism: Homo sapiens
Source: Enrichr library Rummagene kinases
Set type: gene sets mined from supplementary tables of open-access papers
Resource: https://rummagene.com/

Genes (150):
AGO2, AIRE, ATF7IP, ATG7, ATP23, ATRX, AURKA, BAZ1B, BIRC8, BRCA1, BRCA2, BRCC3, CALM1, CASP2, CASP4, CASP5, CBFA2T2, CBL, CCNE1, CCT5, CDC73, CDK1, CFP, CHD4, CHUK,
CLU, CREB1, CREBBP, CSNK2A2, CUL1, DAXX, DDX5, DIAPH3, EEF2, EFCAB6, EGR1, EID1, EIF2S2, EIF6, EP300, ESR1, EZH2, FAF1, FOXF2, FOXO4, GSK3B, GTF2A1, GTF2B, HABP4, HCFC1,
HDAC1, HDAC3, HDAC5, HES1, HES6, HIF1A, HOXB7, HSP90AA1, HSP90AA4P, ID2, IKBKB, ILF2, ILF3, IRF8, KAT2A, KAT2B, KDM1A, KLF1, KLF8, KPNA2, MAPK1, MDM2, MED25, MLLT1, NCOR1,
NCOR2, NOL3, NR0B2, NR2E1, ORC3, OTUB1, PCNA, PIAS1, PIN1, PPA1, PPARG, PPARGC1A, PRDM2, PRKDC, PRKN, PSMD11, PSMD4, RAC1, RAD51, RANBP2, RARA, RBPJ, RNF20, RPS6KA3, RUVBL2,
S100A8, SEPTIN5, SETD1A, SFPQ, SH3GL1, SIN3A, SKP2, SLTM, SLX1A, SLX1B, SMAD2, SMAD4, SMARCAD1, SMARCB1, SNW1, SOX2, SRSF10, SRSF5, STAT1, STUB1, SUMO1, SUV39H1, TADA2A, TAF4B, TAF9,
TARBP2, TERF1, TFDP1, TFDP3, TGM2, THRB, TNFRSF10A, TNFRSF10B, TNFRSF10C, TNFRSF10D, TNFRSF1A, TNNT1, TP53, TRRAP, UBC, UBTF, USP25, USP7, UTP14A, UTP14C, VAV1, XIAP, XRCC6, YBX1, YWHAQ

Gene set: PMC3669416-pone.0064838.s001.xls-mHTT-CDK1 CDK1
Study: PMC3669416
